Organism: Homo sapiens
Source: Harmonizome dataset PFOCR Pathway Figure Associations 2024
Set type: pathway
Association: protein-pathway associations extracted from figures in published literature
Measurement: association by literature curation

Genes (11):
- ADAM10 (ADAM metallopeptidase domain 10)
- BMP7 (bone morphogenetic protein 7)
- DKK3 (dickkopf Wnt signaling pathway inhibitor 3)
- DLL1 (delta like canonical Notch ligand 1)
- NOTCH1 (notch receptor 1)
- PSEN1 (presenilin 1)
- SFRP1 (secreted frizzled related protein 1)
- SFRP2 (secreted frizzled related protein 2)
- SOX4 (SRY-box transcription factor 4)
- TNC (tenascin C)
- WIF1 (Wnt inhibitory factor 1)

Gene list: PMC2808058__F3
The effects of SOX4 and HOXC6 on Notch pathway activation and metastasis (Pathway Figure Optical Character Recognition, )
Study: PMC2808058
Link: https://pfocr.wikipathways.org/figures/PMC2808058__F3.html
